GO term: cellular response to arsenic-containing substance
Species: Sus scrofa
Database: Gene Ontology annotations
Description: Any process that results in a change in state or activity of a cell (in terms of movement, secretion, enzyme production, gene expression, etc.) as a result of an arsenic stimulus from compounds containing arsenic, including arsenates, arsenites, and arsenides.
Identifier: GO:0071243
Synonyms: cellular response to arsenic
Parent terms: is a response to arsenic-containing substance; is a cellular response to chemical stimulus
Child terms with annotated genes: cellular response to arsenite(3-) (1); cellular response to arsenite ion (2); cellular response to sodium arsenite (4)
Aspect: biological process
Evidence codes: IEA electronic annotation; ISS sequence or structural similarity

Genes annotated directly (5):
- DDX3X (DEAD-box helicase 3 X-linked): involved in, IEA
- GSTO1 (glutathione S-transferase omega 1): involved in, ISS
- GSTO2 (glutathione S-transferase omega 2): involved in, IEA
- HMOX1 (heme oxygenase 1): involved in, ISS
- MKNK2 (MAPK interacting serine/threonine kinase 2): involved in, IEA

Further genes annotated to more specific terms (7):
DAXX MAPK13 HSF1 VCP HNRNPA1 SLC38A2 ZFAND1
